Phenotype: abnormal nucleolus morphology
Species: Mus musculus
Database: Mouse Genome Informatics, Mammalian Phenotype annotations of single-gene genotypes
Description: any structural anomaly of the small rounded nuclear substructure that produces ribonucleoprotein
Identifier: MP:0008830
Synonyms: abnormal nucleolar morphology
Parent terms: is a abnormal cell nucleus morphology

Genes whose perturbation gives this phenotype (4):
- Emg1 (EMG1 N1-specific pseudouridine methyltransferase): Emg1<tm1Hdin>/Emg1<tm1Hdin> PMID:20858271
- Polr1b (polymerase (RNA) I polypeptide B): Polr1b<Gt(Ayu8019)Imeg>/Polr1b<Gt(Ayu8019)Imeg> PMID:18023416
- Rmp64 (ribonuclease MRP subunit p64): Nepro<tm1Tets>/Nepro<tm1Tets> PMID:26178919
- Rpl38 (ribosomal protein L38): Rpl38<Ts>/Rpl38<Ts> PMID:7373273
